Organism: Homo sapiens
Source: ChEA3 tissue library, pancreas
Content: genes co-expressed with the factor in samples of this tissue

Co-expressed genes (300):
RP11-618N24.1, PSMC1P7, HMGB1P19, RP11-164H5.1, PSMC1P2, MICC, RP3-405J10.2, OR5H1, AC008565.1, AC140725.8, CXorf65, RP11-307E17.11, RP11-758N13.3, HMGB1P3, FAM133CP, SUDS3P1, RP11-401L13.4, FAM204BP, RP11-731D1.3, PDCL3P6, HMGB1P24, RP11-631M6.2, PSMC1P9, OR10A4, NSRP1P1,
EIF2S2P2, UPF3AP3, HSP90AB4P, RP11-47I22.4, RP11-492M19.3, THAP12P7, DEFB106A, IGKV3-31, SNRPEP8, ZNF536, RP11-341A22.1, AC004074.4, UGT2A1, RP11-17M15.4, SLC38A6, RP11-361F19.1, C4orf17, TBC1D3G, EIF2S2P3, IGHVIII-13-1, RP11-560B16.5, RP6-166C19.14, RP11-16P20.2, EEF1DP3, STK3,
DUXAP6, RP11-656A10.1, EFCAB3, NIPA2P2, RP11-536C10.3, FRG1GP, RP11-161H23.10, RP11-471J7.1, AHCYP3, HMGN1P15, CD163, GUSBP10, AC008984.5, CDC42EP5, AC006042.8, RP9P, RP11-1360M22.10, FRG1HP, DDX50P1, CTD-2179L22.1, RP11-561G1.3, IGHEP2, AC138645.2, CTD-2613O8.1, AC026150.6,
RP11-83A24.1, OR51A2, CCDC150P1, IGHVIII-2-1, RP11-812E19.14, NME7, AC114973.1, OFD1P12Y, HMGN1P8, AC103563.2, FRG1DP, OR5AP1P, RP11-400G3.3, RPS3AP23, POLR3DP1, FER1L6, RP11-89B16.2, RP11-618M23.1, OR11K2P, FTH1P9, SMUG1P1, HMGB1P25, GOLGA6L3P, IGKV2-18, SPINK9,
SPP2, TRIM60P13, RP11-404J24.1, RP11-103C3.2, RP11-255B23.1, PACRGL, OR6K2, RP11-1299A16.1, SERBP1P3, GABRA3, FABP7P2, AC005351.1, RP11-1H8.6, PGM5P2, MATN1, RP11-434D2.9, CCDC90B, RPL5P4, NCAPGP1, CTAGE3P, WFDC11, RP5-998G20.1, GOLGA6L10, HOXC9, RP11-1217F2.18,
CDCA4P4, TBC1D32, KLK12, RP11-57K17.1, HYAL4, RP5-1041C10.3, PTMAP1, RP11-221H10.1, CTD-2110K23.1, MAB21L3, KIF16B, ATE1OSP, RP11-129I12.3, MTCYBP8, RPS3AP39, RPGR, RP11-25C15.1, FRG1BP, RP11-1G11.2, HMGB1P21, RP6-29D12.2, AC073052.1, OR10AF1P, CUX2P1, RP11-102M11.1,
FTLP14, NBPF19, PERM1, RP3-391O22.3, NDUFS5P4, AC005357.1, RGS17P1, ZRSR2P1, AC009961.5, PHB1P19, RP11-502F1.2, CFL1P8, PRAMEF10, RP11-242C24.3, RSPH6A, OR2J1, NDP, CTD-2583A14.11, KLF3P1, CEND1P1, OR11H2, DYNC2I1, OR11J2P, OR2T4, OFD1P15Y,
GLRA2, CTD-2262B20.1, AC009120.3, OR2G3, SMIM31, RBM11P1, KRT18P61, RPS14P4, RP5-849H19.2, RARRES2P9, GOLGA6L5P, MS4A12, RP11-497J7.4, ARGLU1, SLFN12L, OR7E126P, ZNF619P1, RP11-84O12.3, CIBAR2, CLNK, AC024060.1, RP11-297B17.2, CCDC191, RP1-76C18.1, CCDC82,
PRPF38B, OR2T1, TCEA1P4, CWC25, FAHD2CP, RP11-1396O13.2, ERICH1, RP11-468N14.11, RP11-763B22.11, TRBV5-6, YWHAQP5, CDK11A, TRIM22, ZNF324, NEK3, FAM161A, OR4A14P, AC006499.5, POTEA, AP002962.1, RP11-228M15.1, RP11-526A4.1, NF1P10, EMC3-AS1, SRRM1,
RP11-521C20.1, CCDC174, KB-288A10.17, EPPIN, RP11-597D13.7, RNF214, POLR1G, RP11-749H20.3, AC092933.4, UBE2Q2P1, RP13-526J3.1, ZNF736, GOLGA6L9, RBM22P7, GPR33, GFUS, RP11-162G10.1, ZC3H8, RP11-1152B5.1, OR9L1P, RPL6P8, RP11-196I18.2, AC010154.2, RP11-12K11.1, RP5-824H1.1,
ARID4A, SMIM12P1, AC092601.1, CEP83, RPS15AP10, RP11-421B23.2, RPL12P16, IFT54, GNPATP, RABL6, RP11-284L19.1, RBMY2KP, ERCC5, RP11-313I2.6, CTD-2335L22.6, IGLVI-63, RP11-30H9.1, DYDC1, RP11-139K1.2, S100A7P3, NBPF14, TAS2R4, GRAMD4P3, FAM228B, HMGN1P28,
GPATCH4, LRRFIP1P1, MRPS35P2, HMGB1P11, ABC13-47488600E17.1, NUBPL, INTU, LL0XNC01-220B11.1, AC114755.2, MNS1, GPATCH1, AC027124.2, ANKRD29, IQCF3, ERP29P1, RP11-449H3.3, RP11-173M1.3, RP11-291O7.1, KRT8P39, USP42, TCF7L2, MTCO2P33, RP11-736G13.2, TPRXL, VPS13B

Transcription factor: FOXH1 (forkhead box H1)
